Gene list: 16618758-SuppTable1
Species: Homo sapiens
Database: Harmonizome dataset GeneSigDB Published Gene Signatures
Study: PMID:16618758
Link: http://genesigdb.org/genesigdb/signaturedetail.jsp?signatureId=16618758-SuppTable1
Set type: PubMedID
Association: gene-PubMedID associations by PubMedID of publication reporting gene signature
Measurement: association by data aggregation

Genes (86):
ACSL1, ADSS1, ANKRD1, AOX1, AP3M1, AQR, BCL10, BMP4, BRAP, BRMS1, CARHSP1, CENPF, CLEC10A, CLK3, COX16, CPXM2, CTSL, DDIT4, DENND2B, DGKZ, DHRS1, EBNA1BP2, EIF1, ELN, ETV3,
EZH2, FBXO21, FURIN, GNA13, GRB10, GUSB, HIVEP1, HSBP1, HSPB8, IQGAP1, IVD, LIPA, MAPK3, MARCHF7, MBD6, MRPS24, NBEA, NCDN, NDUFS5, NECTIN2, NFX1, NNT, NR2F2, NSF, NUP153,
NUP37, PCCB, PDE4B, PLCD1, PLIN4, PLXNB2, POLR2A, PPP1R11, PRICKLE1, RAD23B, SBF2, SERPINB6, SLC12A2, SLC15A2, SLC4A2, SNX17, SNX21, SOD2, SORD, SOX18, SRSF10, SYNGR2, SYNJ2, SYPL1, TBL1X,
TBL3, TCERG1, TGS1, TMEM165, TNRC6A, TOM1, TRA2B, TTC1, UBA1, WDR13, WIPF1
